# positive regulation of Rac protein signal transduction

Organism: Gallus gallus
Source: Gene Ontology annotations
Aspect: biological process
Evidence codes: IBA biological aspect of ancestor; IEA electronic annotation

Any process that activates or increases the frequency, rate or extent of Rac protein signal transduction.

Genes annotated directly (1):
- TNS3 (tensin 3): involved in, IBA

Genes annotated directly: involved in, IEA (7):
- MUSK (muscle associated receptor tyrosine kinase)
- PIK3CG (phosphatidylinositol-4,5-bisphosphate 3-kinase catalytic subunit gamma)
- LRP4 (LDL receptor related protein 4)
- DOK7 (docking protein 7)
- SRC (SRC proto-oncogene, non-receptor tyrosine kinase)
- LAMA1 (laminin subunit alpha 1)
- TEK (TEK receptor tyrosine kinase)

Identifier: GO:0035022
Synonyms: up regulation of Rac protein signal transduction; up-regulation of Rac protein signal transduction; upregulation of Rac protein signal transduction
Parent terms: is a regulation of Rac protein signal transduction; is a positive regulation of small GTPase mediated signal transduction
Regulates: positively regulates Rac protein signal transduction
